Set: Norovirus Hu/GII/Seoul1072/KOR/2010 nonstructural protein
Species: Homo sapiens
Database: Enrichr library Virus-Host PPI P-HIPSTer 2020
Set type: human proteins that interact, or are predicted to interact, with a virus or viral protein
Resource: http://phipster.org/

Genes (51):
- CFTR (CF transmembrane conductance regulator)
- VCAM1 (vascular cell adhesion molecule 1)
- PAICS (phosphoribosylaminoimidazole carboxylase and phosphoribosylaminoimidazolesuccinocarboxamide synthase)
- FASLG (Fas ligand)
- TK1 (thymidine kinase 1)
- BRCA1 (BRCA1 DNA repair associated)
- CUL3 (cullin 3)
- YWHAH (tyrosine 3-monooxygenase/tryptophan 5-monooxygenase activation protein eta)
- EZR (ezrin)
- NPM1 (nucleophosmin 1)
- TRAF2 (TNF receptor associated factor 2)
- SERPINF2 (serpin family F member 2)
- EP300 (EP300 lysine acetyltransferase)
- CTNNB1 (catenin beta 1)
- WASF1 (WASP family member 1)
- YWHAE (tyrosine 3-monooxygenase/tryptophan 5-monooxygenase activation protein epsilon)
- ATM (ATM serine/threonine kinase)
- VCP (valosin containing protein)
- HSP90AA1 (heat shock protein 90 alpha family class A member 1)
- ENAH (ENAH actin regulator)
- VARS1 (valyl-tRNA synthetase 1)
- STAT1 (signal transducer and activator of transcription 1)
- GRB2 (growth factor receptor bound protein 2)
- SUMO2 (small ubiquitin like modifier 2)
- FN1 (fibronectin 1)
- YWHAB (tyrosine 3-monooxygenase/tryptophan 5-monooxygenase activation protein beta)
- ABL1 (ABL proto-oncogene 1, non-receptor tyrosine kinase)
- EVL (Enah/Vasp-like)
- YWHAZ (tyrosine 3-monooxygenase/tryptophan 5-monooxygenase activation protein zeta)
- SQSTM1 (sequestosome 1)
- SRPK2 (SRSF protein kinase 2)
- STAT3 (signal transducer and activator of transcription 3)
- BAG3 (BAG cochaperone 3)
- SRC (SRC proto-oncogene, non-receptor tyrosine kinase)
- YWHAQ (tyrosine 3-monooxygenase/tryptophan 5-monooxygenase activation protein theta)
- TRIB3 (tribbles pseudokinase 3)
- SFN (stratifin)
- ESR1 (estrogen receptor 1)
- TERF1 (telomeric repeat binding factor 1)
- TP53 (tumor protein p53)
- CBX5 (chromobox 5)
- HSP90AB1 (heat shock protein 90 alpha family class B member 1)
- YWHAG (tyrosine 3-monooxygenase/tryptophan 5-monooxygenase activation protein gamma)
- CD8A (CD8 subunit alpha)
- TERF2 (telomeric repeat binding factor 2)
- DIAPH1 (diaphanous related formin 1)
- CSNK2A1 (casein kinase 2 alpha 1)
- SOS2 (SOS Ras/Rho guanine nucleotide exchange factor 2)
- APP (amyloid beta precursor protein)
- HSPA5 (heat shock protein family A (Hsp70) member 5)
- LILRB1 (leukocyte immunoglobulin like receptor B1)
